Gene set: negative regulation of TCF-dependent signaling by WNT ligand antagonists
Species: Homo sapiens
Database: Harmonizome dataset Reactome Pathways
Link: http://www.reactome.org/PathwayBrowser/#/R-HSA-3772470
Set type: pathway
Association: protein-pathway associations from curated pathways
Measurement: association by literature curation

Genes (15):
DKK1, DKK2, DKK4, KREMEN1, KREMEN2, LRP5, LRP6, SFRP1, SFRP2, SOST, WIF1, WNT3A, WNT4, WNT5A, WNT9A
